Organism: Canis lupus familiaris
Source: Gene Ontology annotations
Aspect: molecular function
Evidence codes: IEA electronic annotation

Genes annotated directly (1):
- ALG9 (ALG9 alpha-1,2-mannosyltransferase): enables, IEA

GO term: rRNA (uridine-N3-)-methyltransferase activity
Catalysis of the reaction: S-adenosyl-L-methionine + rRNA = S-adenosyl-L-homocysteine + rRNA containing N3-methyluridine.
Identifier: GO:0070042
Parent terms: is a N-methyltransferase activity; is a rRNA (uridine) methyltransferase activity
